osteoclast maturation
Homo sapiens, Gene Ontology annotations

A developmental process, independent of morphogenetic (shape) change, that is required for an osteoclast cell to attain its fully functional state. An osteoclast is a specialized phagocytic cell associated with the absorption and removal of the mineralized matrix of bone tissue, and which typically differentiates from monocytes.

Identifier: GO:0036179
Parent terms: is a cell maturation; part of osteoclast development
Aspect: biological process
Evidence codes: IEA electronic annotation; ISS sequence or structural similarity

Genes annotated directly (1):
- P2RX5 (purinergic receptor P2X 5): involved in, ISS; IEA
